# thiamine pyrophosphate transmembrane transporter activity

Organism: Macaca mulatta
Source: Gene Ontology annotations
Aspect: molecular function
Evidence codes: IBA biological aspect of ancestor; IEA electronic annotation

Enables the transfer of thiamine pyrophosphate a substance from one side of a membrane to the other.

Genes annotated directly (2):
- SLC25A19 (solute carrier family 25 member 19): enables, IEA; IBA
- SLC44A4 (solute carrier family 44 member 4): enables, IBA; IEA

Identifier: GO:0090422
Synonyms: thiamine diphosphate transporter activity
Parent terms: is a thiamine transmembrane transporter activity; is a organophosphate ester transmembrane transporter activity; is a quaternary ammonium group transmembrane transporter activity
